# U3 snoRNA binding

Organism: Homo sapiens
Source: Harmonizome dataset GO Molecular Function Annotations 2025
Set type: molecular function
Association: gene-molecular function associations from curated gene annotations
Measurement: association by literature curation

Interacting selectively and non-covalently with U3 small nucleolar RNA. (Gene Ontology, GO_0034511)

Genes (10):
- BMS1 (BMS1 ribosome biogenesis factor)
- DHX37 (DEAH-box helicase 37)
- ISG20 (interferon stimulated exonuclease gene 20)
- PRKDC (protein kinase, DNA-activated, catalytic subunit)
- RRP9 (ribosomal RNA processing 9, U3 small nucleolar RNA binding protein)
- SNU13 (small nuclear ribonucleoprotein 13)
- TBL3 (transducin beta like 3)
- TSR1 (TSR1 ribosome maturation factor)
- UTP25 (UTP25 small subunit processome component)
- XRCC5 (X-ray repair cross complementing 5)

Link: http://amigo.geneontology.org/amigo/term/GO:0034511
